Organism: Homo sapiens
Source: ChEA3 tissue library, heart
Content: genes co-expressed with the factor in samples of this tissue

Co-expressed genes (300):
GANAB ERCC2 XPO6 TRIM46 TRIP6 GAREM2 UBE2Z SCRN1 TRAF7 BAX DBN1 RPN2 DDOST ARHGEF34P PHF23 VAV2 PYCR1 CLIP3 MAPK7 PDIA3 DCAF4 FCHSD1 VAT1 LRRC42 CBS
APMAP SCAMP4 AP1S1 EPS8L2 DPP3 GLMP ARFIP2 EXT2 ACLY BFAR KCTD5 CTAGE8 YARS1 FKBP10 ABCC1 UCHL1 RNPEP ZNF425 ALDH18A1 DCTD PRPS1 TOR1A POGLUT2 PPIB ACTN4
WDR46 MAGED4B AP2S1 STT3A CLSTN1 MMP14 RAI14 PXDN TCTN3 ABL1 CAD STXBP2 SHC1 PHF13 DDB2 CNN3 ERGIC3 PLOD3 KDELR1 TM9SF4 PAPSS1 ZSWIM4 SUMF2 MICAL1 ENTREP3
ZYX RAB34 TFE3 MARVELD1 PTPRF C8orf58 LDOC1 TLCD1 DDX47 MAN1B1 CTPS1 ATP13A2 GART FKBPL ZDHHC12 PRAG1 NRBF2 PIGG SIGMAR1 CD200 TMED9 OCRL ARF3 ATP13A1 KYAT3
SSR2 CTTN SLC1A5 ZFP69B CD276 ARMC9 PLCB3 GBA1LP KSR1 RRBP1 LRRC59 BLMH GMDS ARF4 PLXNB2 NECAP2 PFN1 YKT6 GPR108 PPP1R18 PGLS GMPR2 OTUD5 CNN2 LASP1
CACNB3 PIGO NME1 ARPC3 BUD31 BBC3 STK36 AP5Z1 PAWR TRPC4AP KLF16 TMSB10 STIMATE GPX8 QSOX2 FTSJ1 GFUS BOK NECTIN2 ASPHD2 PLIN3 SEC13 NCLN MRC2 FADS2
GPRIN1 PTK7 SLC36A1 TPM4 NAT9 ANO10 CDC42EP1 CORO1B MTHFD1L TPST1 PES1 SEC24D DZIP1 CLPTM1L EPHA2 ALG1 PLXNA3 AGRN VARS1 TMED3 MAN2B1 ABHD4 SLC52A2 LIMK2 KIF3B
AEN ABHD17C SPHK2 MINPP1 CANT1 CARS1 SLC25A22 GOLGA5 NIPA2 GNPDA1 SLC37A3 P4HB SLC35B2 PRKCSH IRAK1 NOL6 ZMYND19 ASPHD1 PABPC1L GARS1 NSF MPZL1 XXYLT1 SEC61A1 SDC1
IDH1 MOGS SLC25A1 CEP164 CDK7 IFT52 EDA2R RELL2 SUSD1 TBC1D9B TOP1MT PRAF2 SPRED3 DAP VASN ZNF815P TRIAP1 CACNG7 RAP1GDS1 CNTNAP1 SQLE SLC4A11 RNF121 SHISA5 PIAS3
PRDX4 ZBTB9 CHD3 CDK5 SLC39A7 COLGALT1 ERLIN1 TLCD3A FIG4 PDLIM2 CLBA1 ESYT1 AMOTL2 TPBG S100A11 NRBP1 REEP4 RASA3 PI4K2A FBXW9 GBA1 ZFYVE1 FNBP1 PIGV TRAPPC14
TPGS2 SMG9 ELF4 GALNS MAN2A1 PNPLA6 GALNT10 DDX31 SLC39A6 NCSTN DAGLB ANXA5 OSTC SH3BGRL3 SND1 SARS1 TKT LRRC8E B4GALT4 KIRREL1 UCK2 PISD UNC45A YIF1B RIC8A
SEL1L3 TNFRSF10B SLC29A3 ACOT7 MYDGF TTYH3 CDH11 RPL29P19 PPIA TP53I3 PLOD1 OAT SCAMP5 PRELID1 SIPA1L1 AIRIM TMEM181 NLGN2 EDEM2 ZDHHC16 EXT1 PDIA5 MGAT4B DGKQ SLC35H1

Transcription factor: TP53 (tumor protein p53)
